microRNA set: Gm14047
Species: Mus musculus
Database: miEAA, NPInter mature

microRNAs (11):
- mmu-miR-136-5p
- mmu-miR-139-5p
- mmu-miR-193a-3p
- mmu-miR-216a-5p
- mmu-miR-216b-5p
- mmu-miR-378a-3p
- mmu-miR-384-3p
- mmu-miR-486a-5p
- mmu-miR-5624-3p
- mmu-miR-6540-5p
- mmu-miR-665-3p
